dl-Thioctic acid TTD 00007649
Homo sapiens, Enrichr library DSigDB

Set type: genes related to a drug: targets, kinase assay hits, perturbation signatures and literature links
Resource: http://tanlab.ucdenver.edu/DSigDB/DSigDBv1.0/

Genes (25):
ACHE, APEX1, APOBEC3G, BAZ2B, BLM, CACNA1B, COPS5, DUSP3, EHMT2, EIF4G1, HSD17B10, KAT2A, L3MBTL1, MBD2, MCL1, NFE2L2, POLB, POLK, RECQL, SAE1, SLC2A1, TDP1, UBA2, UBE2I, UHRF1
